# ACAGUAC

Organism: Homo sapiens
Source: miEAA, miRBase Seed family mature

microRNAs (1):
hsa-miR-101-3p
